Organism: Mus musculus
Source: miEAA, GO Annotations indirect mature

microRNAs (15):
mmu-miR-129-5p, mmu-miR-149-5p, mmu-miR-15a-5p, mmu-miR-1896, mmu-miR-190a-5p, mmu-miR-3064-5p, mmu-miR-3085-3p, mmu-miR-3087-3p, mmu-miR-3470b, mmu-miR-362-5p, mmu-miR-451a, mmu-miR-465a-5p, mmu-miR-465b-5p, mmu-miR-465c-5p, mmu-miR-9-5p

microRNA set: RNA transport (GO:0050658)
